# Cancer stem cell, Undefined, Lung Cancer

Organism: Mus musculus
Source: CellMarker 2.0
Tissue: Undefined
Condition: Lung Cancer

Marker genes (10):
- Cd34 (CD34 antigen): review (PMID 23540661)
- Ly6a (lymphocyte antigen 6 family member A): reported as Sca-1; review (PMID 23540661)
- Cd44 (CD44 antigen): review (PMID 23540661)
- Prom1 (prominin 1): reported as CD133; review (PMID 23540661)
- Flot2 (flotillin 2): review (PMID 23540661)
- Abcg2 (ATP binding cassette subfamily G member 2 (Junior blood group)): review (PMID 23540661)
- Cxcr4 (C-X-C motif chemokine receptor 4): review (PMID 23540661)
- Pecam1 (platelet/endothelial cell adhesion molecule 1): review (PMID 23540661)
- Alcam (activated leukocyte cell adhesion molecule): reported as CD166; review (PMID 23540661)
- Ptprc (protein tyrosine phosphatase receptor type C): review (PMID 23540661)

Papers: Strategies for isolating and enriching cancer stem cells: well begun is half done. Stem cells and development 2013 (PMID 23540661)
